Set: Muscular Dystrophy, Oculopharyngeal
Species: Homo sapiens
Database: Enrichr library DisGeNET
Set type: genes associated with a disease
Resource: https://www.disgenet.org

Genes (39):
- ANO5 (anoctamin 5)
- BCL2 (BCL2 apoptosis regulator)
- BCL2L2-PABPN1 (BCL2L2-PABPN1 readthrough)
- CAPN3 (calpain 3)
- CAV3 (caveolin 3)
- CTNNB1 (catenin beta 1)
- DAG1 (dystroglycan 1)
- DNAJA1 (DnaJ heat shock protein family (Hsp40) member A1)
- DYSF (dysferlin)
- FKBP1A (FKBP prolyl isomerase 1A)
- FKRP (fukutin related protein)
- FUS (FUS DNA/RNA binding protein)
- GCG (glucagon)
- HNRNPA1 (heterogeneous nuclear ribonucleoprotein A1)
- HNRNPA2B1 (heterogeneous nuclear ribonucleoprotein A2/B1)
- NRL (neural retina leucine zipper)
- OPTN (optineurin)
- PABPC1 (poly(A) binding protein cytoplasmic 1)
- PABPC1P2 (poly(A) binding protein cytoplasmic 1 pseudogene 2)
- PABPN1 (poly(A) binding protein nuclear 1)
- PRKAA1 (protein kinase AMP-activated catalytic subunit alpha 1)
- PRKAA2 (protein kinase AMP-activated catalytic subunit alpha 2)
- PRKAB1 (protein kinase AMP-activated non-catalytic subunit beta 1)
- RIMS2 (regulating synaptic membrane exocytosis 2)
- SACS (sacsin molecular chaperone)
- SGCA (sarcoglycan alpha)
- SGCB (sarcoglycan beta)
- SGCD (sarcoglycan delta)
- SGCG (sarcoglycan gamma)
- SIRT1 (sirtuin 1)
- SIRT2 (sirtuin 2)
- SOD1 (superoxide dismutase 1)
- SYNM (synemin)
- TARDBP (TAR DNA binding protein)
- TCAP (titin-cap)
- TGM2 (transglutaminase 2)
- TRIM32 (tripartite motif containing 32)
- TTN (titin)
- ZMPSTE24 (zinc metallopeptidase STE24)
